Organism: Escherichia coli K-12
Source: Gene Ontology annotations
Aspect: molecular function
Evidence codes: IEA electronic annotation

Genes annotated directly (1):
- tehB: enables, IEA

GO term: tellurite methyltransferase activity
Catalysis of the reaction: tellurite + S-adenosyl-L-methionine = methanetellurite + S-adenosyl-L-homocysteine.
Identifier: GO:0035797
Synonyms: S-adenosyl-L-methionine-dependent tellurite methyltransferase activity; SAM-dependent tellurite methyltransferase activity
Parent terms: is a S-adenosylmethionine-dependent methyltransferase activity
